tourette syndrome
Homo sapiens, Harmonizome dataset GAD Gene-Disease Associations

A tic disorder that is characterized by multiple physical (motor) tics and at least one vocal (phonic) tic present for more than a year. (Human Disease Ontology, DOID_11119)

Set type: disease
Association: gene-disease associations curated from genetic association studies
Measurement: genetic association by data aggregation from genome-wide association and other genetic association studies

Genes (22):
MAOA, ISL1, TDO2, DRD3, GDNF, ROBO3, SLC6A3, DRD4, HTR2C, HTR2A, SLC6A4, ACP1, SLITRK1, ADRA2A, DRD2, FGF10, HTR1A, SLC1A3, COMT, ITGA1, ROBO4, HCN1
